Organism: Homo sapiens
Source: Harmonizome dataset GeneRIF Biological Term Annotations
Set type: biological term
Association: gene-biological term associations from literature-supported statements describing functions of genes
Measurement: association by literature curation

Genes (14):
- CYLD (CYLD lysine 63 deubiquitinase)
- EGFR (epidermal growth factor receptor)
- IGF1R (insulin like growth factor 1 receptor)
- INSR (insulin receptor)
- NGF (nerve growth factor)
- NGFR (nerve growth factor receptor)
- NTF3 (neurotrophin 3)
- NTF4 (neurotrophin 4)
- NTRK1 (neurotrophic receptor tyrosine kinase 1)
- NTRK2 (neurotrophic receptor tyrosine kinase 2)
- NTRK3 (neurotrophic receptor tyrosine kinase 3)
- RUNX3 (RUNX family transcription factor 3)
- SHC4 (SHC adaptor protein 4)
- SOX2 (SRY-box transcription factor 2)

Set: trkc
